Organism: Homo sapiens
Source: Enrichr library PFOCR Pathways 2023
Set type: genes read from a pathway figure of a published paper
Resource: https://pfocr.wikipathways.org/

Genes (53):
ASXL1, ATM, BCOR, BCR, BIRC3, BRAF, BRCC3, CARD11, CD14, CD19, CD22, CD79A, CD79B, CHD2, DDX3X, DYRK1A, EGR2, ELF4, EWSR1, FBXW7, FUBP1, GNB1, IKZF3, IRF4, ITPKB,
KRAS, LRP5, LRP6, LYN, MAP2K1, MED12, MGA, MYC, MYD88, NOTCH1, NOTCH3, NOTCH4, NRAS, NXF1, POT1, POT1A, PTPN11, RIPK1, RPS15, SAMHD1, SF3B1, SYK, TLR8, TRAF2, TRAF3,
XPO1, XPO4, ZMYM3

Set: PMC5336551 F2
Study: PMC5336551
